Compound: ATX-II
Species: Homo sapiens
Database: DGIdb

Targets (6):
- SCN1A (sodium voltage-gated channel alpha subunit 1): inhibitor; GuideToPharmacology
- SCN2A (sodium voltage-gated channel alpha subunit 2): inhibitor; GuideToPharmacology
- SCN3A (sodium voltage-gated channel alpha subunit 3): inhibitor; GuideToPharmacology
- SCN4A (sodium voltage-gated channel alpha subunit 4): inhibitor; GuideToPharmacology
- SCN5A (sodium voltage-gated channel alpha subunit 5): inhibitor; GuideToPharmacology
- SCN8A (sodium voltage-gated channel alpha subunit 8): inhibitor; GuideToPharmacology
